Organism: Homo sapiens
Source: miEAA, NPInter mature

microRNAs (36):
hsa-miR-106a-3p, hsa-miR-106b-3p, hsa-miR-1306-3p, hsa-miR-132-3p, hsa-miR-155-3p, hsa-miR-200b-3p, hsa-miR-200c-3p, hsa-miR-205-5p, hsa-miR-20b-3p, hsa-miR-212-3p, hsa-miR-212-5p, hsa-miR-302a-3p, hsa-miR-302b-3p, hsa-miR-302d-3p, hsa-miR-302e, hsa-miR-346, hsa-miR-34c-3p, hsa-miR-372-3p, hsa-miR-373-3p, hsa-miR-375-3p, hsa-miR-383-5p, hsa-miR-429, hsa-miR-4735-5p, hsa-miR-519d-3p, hsa-miR-520a-5p,
hsa-miR-520b-3p, hsa-miR-520c-3p, hsa-miR-520d-5p, hsa-miR-520e-3p, hsa-miR-520f-3p, hsa-miR-526b-3p, hsa-miR-532-3p, hsa-miR-570-3p, hsa-miR-603, hsa-miR-889-3p, hsa-miR-93-3p

microRNA set: POC1B
